Organism: Homo sapiens
Source: Enrichr library DisGeNET
Set type: genes associated with a disease
Resource: https://www.disgenet.org

Genes (15):
- PRKAR1A (protein kinase cAMP-dependent type I regulatory subunit alpha)
- AP2S1 (adaptor related protein complex 2 subunit sigma 1)
- PTH (parathyroid hormone)
- CXADR (CXADR cell adhesion molecule)
- GNA11 (G protein subunit alpha 11)
- ADH1C (alcohol dehydrogenase 1C (class I), gamma polypeptide)
- CASR (calcium sensing receptor)
- SPG7 (SPG7 matrix AAA peptidase subunit, paraplegin)
- ADH1A (alcohol dehydrogenase 1A (class I), alpha polypeptide)
- NR1I3 (nuclear receptor subfamily 1 group I member 3)
- TRIM13 (tripartite motif containing 13)
- NPS (neuropeptide S)
- CXADRP1 (CXADR pseudogene 1)
- ARR3 (arrestin 3)
- ADH1B (alcohol dehydrogenase 1B (class I), beta polypeptide)

Gene set: Autosomal dominant hypocalcemia
